Organism: Homo sapiens
Source: Harmonizome dataset GAD Gene-Disease Associations
Set type: disease
Association: gene-disease associations curated from genetic association studies
Measurement: genetic association by data aggregation from genome-wide association and other genetic association studies

Genes (23):
- PON2 (paraoxonase 2)
- CETP (cholesteryl ester transfer protein)
- VWF (von Willebrand factor)
- HP (haptoglobin)
- NOS3 (nitric oxide synthase 3)
- AKR1B10 (aldo-keto reductase family 1 member B10)
- CYP11B2 (cytochrome P450 family 11 subfamily B member 2)
- MMP9 (matrix metallopeptidase 9)
- IL4 (interleukin 4)
- ACE (angiotensin I converting enzyme)
- IL1RN (interleukin 1 receptor antagonist)
- IFNG (interferon gamma)
- COL4A4 (collagen type IV alpha 4 chain)
- CYP3A5 (cytochrome P450 family 3 subfamily A member 5)
- NPHS1 (NPHS1 adhesion molecule, nephrin)
- SLC2A1 (solute carrier family 2 member 1)
- PIGR (polymeric immunoglobulin receptor)
- TGFB1 (transforming growth factor beta 1)
- APEX1 (apurinic/apyrimidinic endodeoxyribonuclease 1)
- CD14 (CD14 molecule)
- CR1 (complement C3b/C4b receptor 1 (Knops blood group))
- LPL (lipoprotein lipase)
- ADD1 (adducin 1)

Set: nephropathy
A disease affecting the kidneys (Experimental Factor Ontology, EFO_0003086)
